# BIM1 (AT5G08130)

Organism: Arabidopsis thaliana
Source: AGRIS AtRegNet

DAP-seq targets, PMID 27203113 (615):
GATA4, ALDH3H1, NUC, AT1G56165, AT5G16120, AT5G24230, AT4G12290, AT3G03320, AT4G14310, AT2G20470, BGAL17, DFR, CRF10, AT1G65110, AT1G35570, AT1G79420, KUP6, WAG1, WOX4, TRP1, AT3G62570, AT3G29170, AT5G12043, CYP79B2, SGR5,
AT1G31950, AT1G06930, AT1G52942, PEX22, AT2G33000, AT3G09590, AT1G64140, VIM1, E1 ALPHA, GRP7, AT4G32080, AT5G07730, RAD23C, MIR168a, MIR405a, AT5G64710, AT1G78560, AT2G27330, BOB1, AT2G17540, AT5G08630, AT5G10950, NRPB6A, AT1G72100, HMG1,
AT5G14150, SFH12, DDF1, TOPP7, AT5G56367, TPR7, AT4G14780, AT1G75530, AT5G01280, AT4G29890, CRF4, AT5G56200, AT5G10340, GOX3, UNE15, LBD40, AT1G47495, AT1G05310, WRKY27, MYB32, emb1067, AT3G31425, AT1G14590, AT1G78265, AT1G50450,
AT2G43390, AT3G54000, ATG12A, WRI1, AT3G15220, PBS2, scpl5, AT5G46295, TCP3, ELF5A-1, AT5G21100, AT5G16140, AT5G38030, GlcNAc1pUT1, TRM10, AT5G37480, AT3G14970, PHS1, AT3G49950, ENOC, SDH2-3, ABI5, AT2G44920, POP4, CIB1,
ATL4, SMT3, HSL2, AT2G14878, VIM5, PA2, scpl16, AT5G25400, KIN2, SESA2, DIS2, SRG3, AT4G01270, EXO70H3, AT5G35860, PDLP7, ESC, RGA1, LSH10, ArRABA1h, PDV1, AFP3, ABI4, AT5G37570, NIT3,
MYB112, ZFHD1, AT4G24090, AT3G56220, AT1G61910, AT3G04920, AT1G11145, ZPR1, MIR399d, AT3G14330, XXT5, AT3G62097, AT4G24070, AT2G01008, AT1G70000, AT3G17260, AT1G21000, AT1G52330, PUB23, AT5G20670, U3B, AT2G47350, HA11, AT2G39210, AT1G27930,
GlcNAc1pUT2, AT3G33055, AT1G30720, UGT71B5, AT1G79060, AT4G06700, AT1G62780, AT5G61940, NUDT17, AT4G36180, BIM2, SHOT1, AT5G41460, NodGS, CXE17, BIM1, PDK, AT2G46535, AT2G20480, AT3G61820, PUM12, AT4G08953, AT4G20000, NCED6, CNGC4,
AT1G19110, CRU2, GH9C3, AT3G47543, CLC-B, AT3G06895, ARF16, AT4G17453, AT3G46920, AT3G60760, NAC102, GATL2, AT3G05130, CKB2, AT1G04360, AT4G36430, AT3G62110, REV, FLP1, AT5G41110, LCR5, AT5G05965, TOE3, LATE, AT4G03090,
AT4G22560, AT2G36885, OLEO1, AT3G60410, AT5G58750, ROPGAP3, AT5G06980, AT1G69030, AT1G52430, AT5G31821, AT4G28240, NAC032, JAZ3, AT1G66553, UCN, AT3G22070, AT2G46360, RAD23A, BUB3.1, AT4G17810, SOB3, RPT1A, TCP15, MUG3, AAH,
UMAMIT6, AT2G42970, PDIL1-3, AT1G68552, AT1G36060, AT4G39404, AT1G73885, AT3G46750, EBF1, DGK1, AT3G49140, MIPS3, ERF1-2, PRE1, AT5G05480, AT1G64142, VIM3, AT3G26590, CYP81H1, AT5G49525, AT1G76994, AT5G37340, COL3, AT1G80400, AT2G40230,
AT1G05030, TXND9, AT3G22510, AT1G07740, AT5G19810, TUB5, AT1G77370, SAG101, AT2G27940, SYP52, AT2G15440, MCT1, MEE59, AT3G44713, UMAMIT8, SWI1, AT2G41150, EMB1135, ATL6, CRR2, AT5G22970, AT2G31390, UBP23, AT2G01023, CBSX4,
MIPS1, AT4G33800, EDA8, AT3G07320, FAP1, PIL1, GA20OX3, ORTHL, AT1G03990, CAC3, SHR, AT1G79100, PYL6, CP29, DFL1, AT1G65120, ECA4, MIR861, AT5G53540, AT5G33406, AT4G32090, AT5G31804, JR1, AT3G54760, AT3G41979,
STE14A, AT2G31010, AT2G18690, CKI1, AT5G16210, AT1G52450, LCR32, AT5G45720, AT4G14020, AT3G05440, AT4G06702, AT4G03590, TUB8, ckl12, ERF1-3, DPE1, AT3G19690, AT2G19180, AT1G07860, AT1G56220, CMT2, GA3OX2, AT1G22460, AT1G72820, AT3G55720,
CYP86A2, AT5G60000, LARP6a, AT5G16800, MS1, MLH3, MYB47, AT3G17080, AT2G36410, MYB108, RGL1, AT2G07687, AT1G33930, AT4G17780, MLP328, AT1G64385, SR34b, AT2G38240, AT3G11420, BUD2, AT2G02700, AT2G26160, AT4G35850, AT4G21740, AT2G03700,
CRF1, SPPL4, AT1G62420, AT5G14011, AT3G09000, LUP5, AT2G27630, AT1G30050, LON4, AT4G37620, AT3G48660, CYP702A3, AT2G25460, AT1G53820, AT2G18540, APG12B, AT4G02480, OFP6, AT1G14010, AT3G44704, SCN1, AT2G36090, AT5G26600, CYP71B22, AT2G45610,
AT1G07400, AT5G66310, CYP78A8, OLEO3, PRXR1, AT1G27213, HBT, AT4G29090, AT3G30220, AT5G08240, BAM1, AT5G43420, AT1G17940, AT2G33847, FPS2, AT3G03210, RTFL8, AT4G34320, AT4G34975, Plsp2A, AT2G16367, FP3, AT1G79070, PID, AT3G57620,
GIF2, CYP79C1, ATMAK3, AT1G66890, AT2G27180, CRF3, AT1G22060, PARC6, COL4, AT3G33058, AT5G25840, AT3G05500, AT1G25460, XYL1, AT2G37810, MUG1, AT4G17720, AT4G21910, AT5G65380, AT5G17650, AT2G45360, AT3G48510, PUB26, ARF19, AT3G26750,
AT5G40790, AT2G41160, RAP2.4, AT2G19806, AT3G01513, GATA20, AT3G29110, AT1G70949, Hsp70b, AT3G15860, CYP86A7, AT3G28216, AT2G37800, SHI, AT3G03680, AT5G67020, AT4G16650, AT3G49668, AT5G61910, AT2G07360, SDN2, MTP11, AT5G42960, ARL2, PLMT,
MAKR2, WOL, SRFR1, AT5G54300, EMB1687, AT2G38905, PP2-B15, AT1G03920, AT1G77100, AT3G58640, AT3G59020, AT2G42640, AT5G61950, AGP9, PME44, AT5G67411, UGT78D3, AT3G22275, AT2G02830, NHO1, SOL1, BTS, ABC4, AT3G19430, FPF1,
AT5G22090, FBA1, AT1G78150, AT4G34540, AT1G19840, AT2G08986, CNI1, BGAL3, EDA12, TRM25, AT5G08139, FaTA, HB-2, HXK1, AT4G16155, BAM7, AT1G17285, AT1G50040, AT1G71950, AT1G20816, AT3G58820, NAGK, FEI1, MIR164c, FTSH6,
AT4G23432, AT1G12160, LpxA, BBX9, IDL3, AT5G51530, CRF2, SIR, AT2G43140, AT3G16350, AT4G11730, AT3G29644, SUMO1, BUG22, AT5G55180, AT4G01245, APC3, AT5G54930, AT5G46270, SRS6, AT4G28085, AT1G62370, AT5G50801, TOPP5, PHT2;1,
AT5G17700, AT2G37750, AT1G73210, AT4G25260, AT4G18950, AT4G17920, AT3G28650, AT4G31080, CYP79B3, RLK, PLL4, AT1G26240, AT5G48385, AT1G61190, PEN2, AT4G37250, AT1G76360, PDF1.4, AT2G32430, AT4G21903, AT3G48980, AT4G20820, AT2G05030, SD3, AT5G02220,
MYB53, AT1G52750, AT5G02860, AT4G39040, AT1G67340, CKX5, AT5G02580, BCAT4, AT5G47050, AT1G68180, AT4G16140, MIR172a, AT2G42040, SAG29, AT1G78990, AT1G71866, WRKY38, AT4G08949, FAO3, ACDO1, BSK2, AT5G59360, MT2A, AT3G18779, AT1G06360,
AT3G59650, AT1G04560, AT2G27650, GATA2, AT1G09750, UGT75B2, PMR5, AT4G26130, AT1G64150, AT5G60590, PTAC3, CYCD1;1, SR34, MPK9, AT1G76290, AT4G22180, PIP5K2, AT1G64450, AT3G02010, AT2G26720, AT2G34238, EPF2, AT3G52470, AT5G12930, AT5G12980,
AT1G21738, AT3G19390, AT3G26445, AT2G14520, AN3, AT4G02160, CFM2, SLD2, AT5G10770, MIR164b, AT3G01570, AT3G07250, EDA40, KUF1, AT1G76065
